microRNA: mmu-miR-485-3p
Species: Mus musculus
Database: DIANA-TarBase v9

Targets supported by HITS-CLIP (3):
- Cdc42bpg (CDC42 binding protein kinase gamma)
- H2bc13 (H2B clustered histone 13)
- Mpp7 (membrane protein, palmitoylated 7 (MAGUK p55 subfamily member 7))
